Organism: Mus musculus
Source: Alliance of Genome Resources curated wild-type expression
Aspect: anatomical structure

Genes expressed here (3):
- Evc2 (EvC ciliary complex subunit 2): (TS24, immunohistochemistry) PMID:27164562; (TS23, immunohistochemistry) PMID:27164562
- Fgf10 (fibroblast growth factor 10): (TS22, RNA in situ) PMID:27590203
- Sox9 (SRY (sex determining region Y)-box 9): (TS24, immunohistochemistry) PMID:27164562

Structure: maxillary sinus mesenchyme
Identifier: EMAPA:38123
Parent terms: part of maxillary sinus
Child terms with annotated genes: maxillary sinus gland primordium mesenchyme (1)
